EOLA2-DT (Homo sapiens): relations recorded in curated interaction databases

EOLA2-DT interacts with HNRNPH1 (BioGRID) [PMID 26760575].